Organism: Mus musculus
Source: Gene Ontology annotations
Aspect: molecular function
Evidence codes: IEA electronic annotation; IMP mutant phenotype; ISO sequence orthology; ISS sequence or structural similarity

Genes annotated directly (2):
- Slc45a1 (solute carrier family 45, member 1): enables, IMP PMID:28434495; ISS; ISO; IEA
- Slc45a2 (solute carrier family 45, member 2): enables, IMP (occurs in melanosome) PMID:35469906

Further genes annotated to more specific terms (1):
Slc2a4

GO term: D-glucose:proton symporter activity
Enables the transfer of a solute or solutes from one side of a membrane to the other according to the reaction: D-glucose + H+ = D-glucose + H+. Symporter activity enables the active transport of a solute across a membrane by a mechanism whereby two or more species are transported together in the same direction in a tightly coupled process not directly linked to a form of energy other than chemiosmotic energy.
Identifier: GO:0005356
Synonyms: glucose:proton symporter activity; hydrogen:glucose symporter activity
Parent terms: is a hexose:proton symporter activity; is a D-glucose transmembrane transporter activity
Child terms with annotated genes: insulin-responsive D-glucose:proton symporter activity (1)
